GO term: heme oxidation
Species: Canis lupus familiaris
Database: Gene Ontology annotations
Description: The chemical reactions and pathways resulting in the loss of electrons from one or more atoms in heme.
Identifier: GO:0006788
Synonyms: haem oxidation
Parent terms: is a heme metabolic process; part of porphyrin-containing compound catabolic process
Aspect: biological process
Evidence codes: IBA biological aspect of ancestor; IEA electronic annotation

Genes annotated directly (2):
- HMOX1 (heme oxygenase 1): involved in, IEA; IBA
- HMOX2 (heme oxygenase 2): involved in, IEA; IBA
